Organism: Drosophila melanogaster
Source: GTRD 18.06
Method: at least one ChIP-seq meta-cluster of the factor in the promoter, -1000 to +100 bp from the transcription start site

Bound genes (671):
caup, grnd, Csp, mir-309, CG13950, CG43175, Pdk1, CG12402, lncRNA:CR44380, Psc, Elba2, U2af38, RpL40, insv, mir-13a, Eip63E, E(spl)m8-HLH, Wdr37, wntD, Ref2, Nepl7, CAH7, vnd, Tti1, CG13917,
CG4676, CG15876, CkIalpha, dpp, CG13921, CG11357, CG17078, CG1958, CG5731, Mtpbeta, tRNA:Pro-AGG-1-1, Rgl, Gsc, lncRNA:CR45887, pigs, tRNA:Gln-CTG-4-1, nab, SoYb, ec, dar1, siz, dikar, CG43394, CG33298, lncRNA:CR44755,
tow, tin, grh, mRpL48, Pepck2, CG34193, Ir68a, CG1324, CG42748, lncRNA:CR44886, qua, Alk, CG15382, hb, lncRNA:CR44974, Pop4, mir-2c, Dad1, promL, gt, lncRNA:CR45610, toc, Cf2, tRNA:Leu-AAG-1-2, CG9168,
phtm, gdl, MTA1-like, CG13700, Lmx1a, danr, uif, Tollo, bard, CG42662, mas, sm, lncRNA:CR43950, seq, arm, CG14535, shn, mth, Ptr, lncRNA:CR45564, flr, mei-P26, CG9899, yellow-e3, sesB,
lncRNA:CR44218, raskol, Wnt10, CG4702, lncRNA:CR43704, CG15498, CG34286, sktl, Taf13, mam, wrd, mub, CG17207, Ndf, Pgk, lncRNA:CR45750, CG3008, mir-5, CG2909, Galk, CG18132, CG1271, CG4020, brat, ftz,
CG1504, CG34266, zen2, tRNA:Val-AAC-1-2, tRNA:Tyr-GTA-1-7, CG15696, lncRNA:CR32218, Cortactin, wake, CG44838, lov, lncRNA:CR43314, ND-B15, lncRNA:CR45725, Cyp4g1, Nek2, CG13894, lncRNA:bxd, CG5273, CG13723, CG5033, CG11068, asRNA:CR44351, CG43131, CG2201,
Liprin-alpha, CG1910, halo, cnc, ind, mir-2496, bou, CG16813, zfh2, Dph1, ASPP, HmgD, CG42307, Kpc1, FBgn0264816, SMSr, Dfd, hydra, Rhau, asRNA:CR45366, fs(1)h, LpR1, CG13713, lncRNA:CR44619, PolZ2,
asRNA:CR44095, D2hgdh, wech, fne, Syx6, nocte, sisA, lncRNA:CR45266, asRNA:CR43629, luna, dnr1, CG43203, mir-4, BobA, CG8036, mir-9385, CG7841, Dup99B, lncRNA:CR45523, btl, mir-6-1, kis, CG42268, Vhl, VGlut,
slp1, CG2812, Sgs5bis, btsz, Mob4, E2f1, Spec2, asRNA:CR45330, Rtnl1, CG31522, lncRNA:CR44885, stau, tRNA:Phe-GAA-1-7, ph-p, asRNA:CR43430, CG32026, lncRNA:CR45916, cas, lncRNA:CR45593, Gp150, mir-286, CG15429, CG32856, sprt, psidin,
numb, CG42851, SdhAL, Tim17a2, PIG-L, scyl, jigr1, Tis11, lncRNA:CR42791, H15, cav, CG30403, veil, CG2930, Lasp, Nrt, CG10222, CG14427, sala, kra, hyx, Chrac-16, qsm, Pfdn6, hid,
scw, Polr2C, snoRNA:Psi18S-301, Kr, CG43184, Acer, tara, lncRNA:CR44310, RpS30, TTLL4A, gdl-ORF39, PGAP1, mir-13b-1, Nin, cin, CG11018, CG45087, CG32066, CREG, mir-4981, D, mav, Alh, CG14662, lncRNA:CR44034,
CG5194, out, Dhod, GstD11, CG14891, tRNA:Glu-TTC-1-1, Hrb87F, lncRNA:CR44769, Amun, Psa, lncRNA:CR42850, Pino, CG10345, CG6329, lncRNA:CR43682, CG12702, SecS, BORCS7, CG13711, CG14926, jing, pds5, lncRNA:CR44764, HPS4, klg,
tll, lncRNA:CR44931, so, geko, CG2059, snoRNA:U3:54Aa, Vinc, kuk, CG10804, CG13454, lncRNA:CR44676, Mad, CG13427, Obp99b, Taf4, shot, Hmx, mtsh, kay, CG44270, DIP-eta, RanGAP, CG10151, cic, S6KL,
Pngl, ems, Kank, E(spl)m7-HLH, Pgant2, CG2926, CG40228, Sf3a2, Kap-alpha1, CG33941, Ama, DCP2, CG8405, put, CG17724, lncRNA:CR44317, pod1, Hs2st, nero, grn, link, drn, CG9067, snoRNA:CG31191-a, loopin-1,
Glut4EF, Ufm1, Drak, term, lncRNA:CR44718, Mgstl, Z600, B4, tRNA:Gly-GCC-1-6, brk, Ubc10, Sxl, ey, mir-4957, mof, nullo, CG12420, Pus10, CG31875, CG13430, fend, ZnT63C, tRNA:Pro-TGG-1-3, lncRNA:CR43951, CG43759,
lncRNA:CR43856, cv, ph-d, HP6, fs(2)ltoPP43, CG14915, PIG-K, CG5895, CG31313, yki, SP1173, trh, CG14968, CG1440, PAN3, CG9084, CG1677, Polr2I, CG15812, asRNA:CR45396, lncRNA:TS16, Bacc, Rab5, CG12133, CG10283,
14-3-3zeta, CG44622, CG8654, CG14506, lncRNA:CR43617, Mco1, AnxB9, Coq7, rdog, tei, pyd, E(spl)malpha-BFM, CG2162, clu, CG12693, CG18596, foi, sro, Mes2, lncRNA:CR44924, pzg, Svil, vex, asRNA:CR45270, Inx2,
lncRNA:CR44933, CG43107, Sec23, zen, Dyrk2, Pburs, Mabi, GatC, CG5004, CG7271, snRNA:U6:96Aa, lncRNA:CR45478, Arp3, mir-276a, lncRNA:CR45258, CG44355, Naprt, HIP-R, MFS16, lncRNA:CR43399, asRNA:CR45830, CG3702, lncRNA:CR44222, pelo, hbn,
mus312, caps, CG18418, lawc, lncRNA:CR44727, Nepl12, lncRNA:CR45673, lncRNA:CR45559, TwdlQ, Sry-alpha, ac, Kdm4B, CG18265, CG3436, stg, mir-3, lncRNA:CR43612, CG34132, fz4, CG12986, asRNA:CR43460, ArfGAP1, CG42763, Sys1, lncRNA:CR31840,
CG42680, Fer2LCH, mdy, RhoGAPp190, Tlk, lncRNA:CR44719, CG11414, bowl, CG8003, FBgn0037726, CG8773, rictor, CG11382, myo, CG14502, lncRNA:CR46336, lncRNA:CR34024, Caf1-180, Elba1, CG42376, bgm, Psf1, lncRNA:CR43804, snoRNA:U3:54Ab, CG13712,
B52, CG12974, ogre, amn, CG13465, lncRNA:CR44531, sim, insc, PolG2, eIF3l, lncRNA:CR42549, Miga, tutl, BNIP3, tRNA:Tyr-GTA-1-8, NAT1, CG8952, CG11050, CG3687, snoRNA:gcl-a, CG43725, CG15059, lncRNA:CR45439, heph, Gpat4,
lncRNA:CR46267, bi, prage, nesd, HDAC4, bnb, homer, CtBP, sbb, Axud1, CG10802, dpn, snoRNA:Me28S-U2134b, lncRNA:CR44127, snoRNA:Me28S-U2134a, Myo10A, lncRNA:CR44096, lncRNA:CR44206, lncRNA:CR44761, Doc3, tld, Sgsh, lncRNA:CR44667, CG33293, CG15625,
mura, tRNA:Gly-GCC-1-5, lncRNA:CR43974, CG6362, CG43750, mir-954, Cyp1, Ect3, CG14767, tRNA:Leu-AAG-1-3, CG30015, lncRNA:CR45153, CG17928, CG11523, Gdi, FBgn0004364, Ppa, nub, bnk, lncRNA:CR45900, l(3)neo38, CG34224, CG4374, Taf3, yin,
Sf3b6, Sema1b, Btk, CG15480, cnn, lncRNA:marge, MESR3, Ubx, milt, GAA1, CG43245, tRNA:Glu-TTC-1-2, Pten, dup, CG16815, kni, CheA84a, Corin, Sox14, drm, CG43954, CG42542, Gug, EloB, CG6424,
lncRNA:CR44913, CG5103, spen, olf413, retn, Ac78C, ath, Pepck1, brwl, Hmt4-20, asRNA:CR45257, CG42671, Cyt-b5-r, CG45544, lncRNA:CR46006, Neu2, east, IFT46, tRNA:iMet-CAT-1-3, CG14478, CG3862, nerfin-1, ZnT77C, tun, lncRNA:CR44504,
CG7920, CG14104, daw, sc, Qsox1, ZnT35C, CG5888, Ran, lncRNA:CR43837, CG2889, lncRNA:CR44773, dib, chic, tacc, CG7369, CG15728, Dph4, akirin, asRNA:CR44047, lncRNA:CR45915, CG31606, Polr1D, CG32486, gprs, Dys,
asRNA:CR43426, Acsl, spri, twin, sdt, Scsalpha2, pnr, Rbf2, whd, Sac1, lncRNA:CR44556, MFS14, snRNA:U6:96Ab, CG33080, CG13842, lncRNA:CR45940, CG10035, l(3)04053, beat-VI, lncRNA:iab8, zld

Factor: Kr (Kruppel)
